cytosolic proteasome complex (GO:0031597)
Homo sapiens, miEAA, GO Annotations indirect mature

microRNAs (1):
hsa-miR-26b-5p
